VEGF signaling pathway
Homo sapiens, miEAA, KEGG mature

microRNAs (1077):
hsa-let-7a-5p, hsa-let-7b-5p, hsa-let-7c-3p, hsa-let-7c-5p, hsa-let-7d-5p, hsa-let-7e-5p, hsa-let-7f-5p, hsa-let-7g-5p, hsa-let-7i-5p, hsa-miR-1-3p, hsa-miR-1-5p, hsa-miR-100-5p, hsa-miR-101-3p, hsa-miR-101-5p, hsa-miR-103a-2-5p, hsa-miR-103a-3p, hsa-miR-105-5p, hsa-miR-106a-5p, hsa-miR-106b-5p, hsa-miR-107, hsa-miR-10a-3p, hsa-miR-10a-5p, hsa-miR-10b-5p, hsa-miR-1178-3p, hsa-miR-1178-5p,
hsa-miR-1183, hsa-miR-1193, hsa-miR-1199-3p, hsa-miR-1199-5p, hsa-miR-1200, hsa-miR-1202, hsa-miR-1207-3p, hsa-miR-1207-5p, hsa-miR-1208, hsa-miR-122-5p, hsa-miR-1224-3p, hsa-miR-1225-3p, hsa-miR-1228-3p, hsa-miR-1229-3p, hsa-miR-122b-3p, hsa-miR-1231, hsa-miR-1233-3p, hsa-miR-1233-5p, hsa-miR-1234-3p, hsa-miR-1236-3p, hsa-miR-124-3p, hsa-miR-124-5p, hsa-miR-1244, hsa-miR-1248, hsa-miR-1249-3p,
hsa-miR-1249-5p, hsa-miR-1250-3p, hsa-miR-1252-3p, hsa-miR-1253, hsa-miR-1255a, hsa-miR-1255b-5p, hsa-miR-125a-3p, hsa-miR-125a-5p, hsa-miR-125b-5p, hsa-miR-126-3p, hsa-miR-126-5p, hsa-miR-1261, hsa-miR-1267, hsa-miR-1268a, hsa-miR-1268b, hsa-miR-1276, hsa-miR-1277-5p, hsa-miR-128-3p, hsa-miR-1285-3p, hsa-miR-1288-5p, hsa-miR-129-5p, hsa-miR-1293, hsa-miR-1294, hsa-miR-1295b-5p, hsa-miR-1296-5p,
hsa-miR-1298-5p, hsa-miR-1303, hsa-miR-1304-3p, hsa-miR-1307-3p, hsa-miR-130a-3p, hsa-miR-130b-3p, hsa-miR-130b-5p, hsa-miR-132-3p, hsa-miR-133a-3p, hsa-miR-133b, hsa-miR-134-5p, hsa-miR-1343-3p, hsa-miR-1343-5p, hsa-miR-135a-5p, hsa-miR-136-5p, hsa-miR-137-3p, hsa-miR-138-5p, hsa-miR-139-3p, hsa-miR-139-5p, hsa-miR-140-5p, hsa-miR-141-3p, hsa-miR-141-5p, hsa-miR-142-3p, hsa-miR-142-5p, hsa-miR-143-3p,
hsa-miR-143-5p, hsa-miR-144-3p, hsa-miR-145-5p, hsa-miR-146a-5p, hsa-miR-146b-5p, hsa-miR-1470, hsa-miR-147a, hsa-miR-148a-5p, hsa-miR-148b-3p, hsa-miR-149-3p, hsa-miR-149-5p, hsa-miR-150-5p, hsa-miR-151a-5p, hsa-miR-151b, hsa-miR-152-3p, hsa-miR-153-5p, hsa-miR-1537-5p, hsa-miR-154-3p, hsa-miR-154-5p, hsa-miR-155-3p, hsa-miR-155-5p, hsa-miR-15a-5p, hsa-miR-15b-5p, hsa-miR-16-1-3p, hsa-miR-16-5p,
hsa-miR-17-3p, hsa-miR-17-5p, hsa-miR-181a-2-3p, hsa-miR-181a-5p, hsa-miR-181b-2-3p, hsa-miR-181b-3p, hsa-miR-181b-5p, hsa-miR-181c-5p, hsa-miR-181d-5p, hsa-miR-1827, hsa-miR-183-3p, hsa-miR-183-5p, hsa-miR-184, hsa-miR-185-3p, hsa-miR-185-5p, hsa-miR-186-3p, hsa-miR-186-5p, hsa-miR-188-5p, hsa-miR-18a-3p, hsa-miR-18a-5p, hsa-miR-18b-3p, hsa-miR-18b-5p, hsa-miR-1908-3p, hsa-miR-1909-3p, hsa-miR-190a-3p,
hsa-miR-1912-3p, hsa-miR-1914-3p, hsa-miR-192-3p, hsa-miR-192-5p, hsa-miR-193a-3p, hsa-miR-193a-5p, hsa-miR-193b-3p, hsa-miR-193b-5p, hsa-miR-194-5p, hsa-miR-195-5p, hsa-miR-196a-5p, hsa-miR-196b-3p, hsa-miR-196b-5p, hsa-miR-197-3p, hsa-miR-1976, hsa-miR-199a-3p, hsa-miR-199a-5p, hsa-miR-19a-3p, hsa-miR-19b-1-5p, hsa-miR-19b-3p, hsa-miR-200a-3p, hsa-miR-200b-3p, hsa-miR-200c-3p, hsa-miR-202-3p, hsa-miR-203a-3p,
hsa-miR-204-3p, hsa-miR-204-5p, hsa-miR-205-3p, hsa-miR-205-5p, hsa-miR-2054, hsa-miR-206, hsa-miR-20a-3p, hsa-miR-20a-5p, hsa-miR-20b-3p, hsa-miR-20b-5p, hsa-miR-21-3p, hsa-miR-21-5p, hsa-miR-211-5p, hsa-miR-2110, hsa-miR-2113, hsa-miR-2114-5p, hsa-miR-2115-3p, hsa-miR-2116-3p, hsa-miR-2117, hsa-miR-212-3p, hsa-miR-214-3p, hsa-miR-214-5p, hsa-miR-215-3p, hsa-miR-216a-5p, hsa-miR-216b-5p,
hsa-miR-217-5p, hsa-miR-218-1-3p, hsa-miR-218-5p, hsa-miR-219b-3p, hsa-miR-22-3p, hsa-miR-221-3p, hsa-miR-222-3p, hsa-miR-223-5p, hsa-miR-224-5p, hsa-miR-2276-3p, hsa-miR-2276-5p, hsa-miR-2278, hsa-miR-2392, hsa-miR-23a-3p, hsa-miR-23b-3p, hsa-miR-24-3p, hsa-miR-2467-3p, hsa-miR-25-3p, hsa-miR-25-5p, hsa-miR-2681-5p, hsa-miR-2682-3p, hsa-miR-26a-5p, hsa-miR-26b-5p, hsa-miR-27a-3p, hsa-miR-27a-5p,
hsa-miR-27b-3p, hsa-miR-27b-5p, hsa-miR-28-5p, hsa-miR-2861, hsa-miR-296-3p, hsa-miR-296-5p, hsa-miR-297, hsa-miR-298, hsa-miR-299-3p, hsa-miR-29a-3p, hsa-miR-29a-5p, hsa-miR-29b-1-5p, hsa-miR-29b-3p, hsa-miR-29c-3p, hsa-miR-300, hsa-miR-301a-3p, hsa-miR-301b-3p, hsa-miR-302a-3p, hsa-miR-302a-5p, hsa-miR-302b-3p, hsa-miR-302b-5p, hsa-miR-302c-3p, hsa-miR-302c-5p, hsa-miR-302d-3p, hsa-miR-302d-5p,
hsa-miR-3064-3p, hsa-miR-30a-3p, hsa-miR-30a-5p, hsa-miR-30b-5p, hsa-miR-30c-2-3p, hsa-miR-30c-5p, hsa-miR-30d-3p, hsa-miR-30d-5p, hsa-miR-30e-3p, hsa-miR-30e-5p, hsa-miR-31-5p, hsa-miR-3119, hsa-miR-3123, hsa-miR-3124-3p, hsa-miR-3125, hsa-miR-3126-5p, hsa-miR-3127-3p, hsa-miR-3128, hsa-miR-3130-5p, hsa-miR-3134, hsa-miR-3135b, hsa-miR-3137, hsa-miR-3143, hsa-miR-3148, hsa-miR-3150a-3p,
hsa-miR-3150b-3p, hsa-miR-3152-5p, hsa-miR-3155a, hsa-miR-3155b, hsa-miR-3157-3p, hsa-miR-3157-5p, hsa-miR-3158-5p, hsa-miR-3160-5p, hsa-miR-3163, hsa-miR-3164, hsa-miR-3165, hsa-miR-3170, hsa-miR-3175, hsa-miR-3179, hsa-miR-3180-5p, hsa-miR-3183, hsa-miR-3185, hsa-miR-3187-5p, hsa-miR-3189-5p, hsa-miR-3190-3p, hsa-miR-3191-5p, hsa-miR-3192-5p, hsa-miR-3194-5p, hsa-miR-3196, hsa-miR-32-5p,
hsa-miR-3202, hsa-miR-320a-3p, hsa-miR-320b, hsa-miR-324-5p, hsa-miR-326, hsa-miR-329-3p, hsa-miR-330-3p, hsa-miR-330-5p, hsa-miR-331-3p, hsa-miR-335-3p, hsa-miR-335-5p, hsa-miR-338-3p, hsa-miR-33a-3p, hsa-miR-33a-5p, hsa-miR-33b-5p, hsa-miR-340-5p, hsa-miR-342-3p, hsa-miR-342-5p, hsa-miR-345-5p, hsa-miR-346, hsa-miR-34a-5p, hsa-miR-34b-3p, hsa-miR-34c-5p, hsa-miR-3605-5p, hsa-miR-3606-3p,
hsa-miR-3609, hsa-miR-361-5p, hsa-miR-3612, hsa-miR-3613-3p, hsa-miR-3614-3p, hsa-miR-3614-5p, hsa-miR-3616-5p, hsa-miR-362-3p, hsa-miR-3621, hsa-miR-3622a-3p, hsa-miR-3622b-3p, hsa-miR-3622b-5p, hsa-miR-363-3p, hsa-miR-363-5p, hsa-miR-3646, hsa-miR-3649, hsa-miR-3650, hsa-miR-3652, hsa-miR-3658, hsa-miR-365a-3p, hsa-miR-365b-3p, hsa-miR-3662, hsa-miR-3665, hsa-miR-3666, hsa-miR-3667-3p,
hsa-miR-367-3p, hsa-miR-367-5p, hsa-miR-3672, hsa-miR-3674, hsa-miR-3678-5p, hsa-miR-3680-5p, hsa-miR-3682-5p, hsa-miR-3685, hsa-miR-3686, hsa-miR-369-3p, hsa-miR-3690, hsa-miR-3691-5p, hsa-miR-3692-5p, hsa-miR-370-3p, hsa-miR-371b-3p, hsa-miR-371b-5p, hsa-miR-372-3p, hsa-miR-373-3p, hsa-miR-374a-3p, hsa-miR-374a-5p, hsa-miR-374b-3p, hsa-miR-374b-5p, hsa-miR-374c-5p, hsa-miR-375-3p, hsa-miR-376a-3p,
hsa-miR-377-5p, hsa-miR-378a-3p, hsa-miR-378b, hsa-miR-378c, hsa-miR-378d, hsa-miR-378e, hsa-miR-378f, hsa-miR-378h, hsa-miR-378i, hsa-miR-379-3p, hsa-miR-379-5p, hsa-miR-381-3p, hsa-miR-382-3p, hsa-miR-383-5p, hsa-miR-384, hsa-miR-3913-3p, hsa-miR-3914, hsa-miR-3915, hsa-miR-3916, hsa-miR-3920, hsa-miR-3922-5p, hsa-miR-3924, hsa-miR-3925-5p, hsa-miR-3927-3p, hsa-miR-3927-5p,
hsa-miR-3928-3p, hsa-miR-3929, hsa-miR-3934-5p, hsa-miR-3936, hsa-miR-3941, hsa-miR-3972, hsa-miR-3976, hsa-miR-409-3p, hsa-miR-410-3p, hsa-miR-422a, hsa-miR-423-3p, hsa-miR-424-5p, hsa-miR-425-3p, hsa-miR-425-5p, hsa-miR-4252, hsa-miR-4253, hsa-miR-4254, hsa-miR-4256, hsa-miR-4257, hsa-miR-4258, hsa-miR-4260, hsa-miR-4261, hsa-miR-4263, hsa-miR-4271, hsa-miR-4277,
hsa-miR-4279, hsa-miR-4282, hsa-miR-4284, hsa-miR-4286, hsa-miR-4287, hsa-miR-4288, hsa-miR-429, hsa-miR-4291, hsa-miR-4292, hsa-miR-4294, hsa-miR-4295, hsa-miR-4297, hsa-miR-4300, hsa-miR-4301, hsa-miR-4310, hsa-miR-4311, hsa-miR-4314, hsa-miR-4317, hsa-miR-4324, hsa-miR-4328, hsa-miR-433-3p, hsa-miR-4418, hsa-miR-4420, hsa-miR-4423-5p, hsa-miR-4424,
hsa-miR-4430, hsa-miR-4433a-3p, hsa-miR-4434, hsa-miR-4438, hsa-miR-4446-3p, hsa-miR-4452, hsa-miR-4454, hsa-miR-4455, hsa-miR-4458, hsa-miR-4467, hsa-miR-4468, hsa-miR-4469, hsa-miR-4474-3p, hsa-miR-4476, hsa-miR-4478, hsa-miR-448, hsa-miR-4480, hsa-miR-4482-3p, hsa-miR-4482-5p, hsa-miR-4483, hsa-miR-4486, hsa-miR-4490, hsa-miR-4492, hsa-miR-4497, hsa-miR-4498,
hsa-miR-449a, hsa-miR-449b-3p, hsa-miR-449c-5p, hsa-miR-4500, hsa-miR-4505, hsa-miR-450a-2-3p, hsa-miR-4512, hsa-miR-4514, hsa-miR-4516, hsa-miR-4517, hsa-miR-451a, hsa-miR-451b, hsa-miR-452-5p, hsa-miR-4524a-3p, hsa-miR-4524a-5p, hsa-miR-4524b-3p, hsa-miR-4524b-5p, hsa-miR-4525, hsa-miR-4531, hsa-miR-4534, hsa-miR-4537, hsa-miR-454-3p, hsa-miR-454-5p, hsa-miR-455-5p, hsa-miR-4632-3p,
hsa-miR-4635, hsa-miR-4638-3p, hsa-miR-4638-5p, hsa-miR-4639-3p, hsa-miR-4643, hsa-miR-4646-5p, hsa-miR-4649-3p, hsa-miR-4651, hsa-miR-4659a-3p, hsa-miR-4659b-3p, hsa-miR-466, hsa-miR-4660, hsa-miR-4663, hsa-miR-4664-5p, hsa-miR-4666b, hsa-miR-4667-3p, hsa-miR-4672, hsa-miR-4675, hsa-miR-4676-5p, hsa-miR-4680-3p, hsa-miR-4680-5p, hsa-miR-4682, hsa-miR-4685-3p, hsa-miR-4686, hsa-miR-4687-5p,
hsa-miR-4688, hsa-miR-4689, hsa-miR-4690-3p, hsa-miR-4691-3p, hsa-miR-4691-5p, hsa-miR-4692, hsa-miR-4693-3p, hsa-miR-4695-3p, hsa-miR-4698, hsa-miR-4700-3p, hsa-miR-4703-3p, hsa-miR-4704-5p, hsa-miR-4707-5p, hsa-miR-4708-5p, hsa-miR-4710, hsa-miR-4711-5p, hsa-miR-4712-3p, hsa-miR-4714-3p, hsa-miR-4715-3p, hsa-miR-4717-3p, hsa-miR-4718, hsa-miR-4719, hsa-miR-4720-3p, hsa-miR-4720-5p, hsa-miR-4722-3p,
hsa-miR-4723-3p, hsa-miR-4725-3p, hsa-miR-4725-5p, hsa-miR-4728-5p, hsa-miR-4731-5p, hsa-miR-4732-5p, hsa-miR-4734, hsa-miR-4735-3p, hsa-miR-4735-5p, hsa-miR-4736, hsa-miR-4738-3p, hsa-miR-4741, hsa-miR-4742-3p, hsa-miR-4753-3p, hsa-miR-4753-5p, hsa-miR-4755-3p, hsa-miR-4755-5p, hsa-miR-4757-3p, hsa-miR-4758-3p, hsa-miR-4761-3p, hsa-miR-4761-5p, hsa-miR-4762-3p, hsa-miR-4762-5p, hsa-miR-4763-3p, hsa-miR-4768-3p,
hsa-miR-4770, hsa-miR-4772-3p, hsa-miR-4772-5p, hsa-miR-4773, hsa-miR-4774-3p, hsa-miR-4774-5p, hsa-miR-4775, hsa-miR-4778-3p, hsa-miR-4781-3p, hsa-miR-4784, hsa-miR-4786-5p, hsa-miR-4789-3p, hsa-miR-4789-5p, hsa-miR-4793-5p, hsa-miR-4795-5p, hsa-miR-4796-3p, hsa-miR-4799-3p, hsa-miR-4799-5p, hsa-miR-4802-3p, hsa-miR-483-3p, hsa-miR-483-5p, hsa-miR-484, hsa-miR-485-5p, hsa-miR-486-3p, hsa-miR-486-5p,
hsa-miR-487a-3p, hsa-miR-487b-3p, hsa-miR-488-5p, hsa-miR-489-3p, hsa-miR-490-5p, hsa-miR-492, hsa-miR-494-3p, hsa-miR-495-3p, hsa-miR-496, hsa-miR-497-5p, hsa-miR-498-5p, hsa-miR-4999-5p, hsa-miR-499a-3p, hsa-miR-499b-3p, hsa-miR-5000-5p, hsa-miR-5001-5p, hsa-miR-5003-5p, hsa-miR-5006-3p, hsa-miR-5006-5p, hsa-miR-5007-5p, hsa-miR-500a-3p, hsa-miR-5010-3p, hsa-miR-5010-5p, hsa-miR-5011-5p, hsa-miR-503-5p,
hsa-miR-504-3p, hsa-miR-504-5p, hsa-miR-505-3p, hsa-miR-506-3p, hsa-miR-509-3-5p, hsa-miR-509-5p, hsa-miR-5093, hsa-miR-513a-3p, hsa-miR-513a-5p, hsa-miR-513b-5p, hsa-miR-513c-3p, hsa-miR-513c-5p, hsa-miR-514a-3p, hsa-miR-514a-5p, hsa-miR-514b-3p, hsa-miR-514b-5p, hsa-miR-515-5p, hsa-miR-516b-5p, hsa-miR-5187-5p, hsa-miR-5189-3p, hsa-miR-5189-5p, hsa-miR-518a-5p, hsa-miR-518c-5p, hsa-miR-518d-5p, hsa-miR-518e-5p,
hsa-miR-518f-5p, hsa-miR-5190, hsa-miR-5193, hsa-miR-5196-3p, hsa-miR-519a-3p, hsa-miR-519a-5p, hsa-miR-519b-3p, hsa-miR-519b-5p, hsa-miR-519c-3p, hsa-miR-519c-5p, hsa-miR-519d-3p, hsa-miR-519e-5p, hsa-miR-520a-5p, hsa-miR-520c-5p, hsa-miR-520f-5p, hsa-miR-520g-3p, hsa-miR-520g-5p, hsa-miR-520h, hsa-miR-522-5p, hsa-miR-523-5p, hsa-miR-525-5p, hsa-miR-526a-5p, hsa-miR-526b-3p, hsa-miR-526b-5p, hsa-miR-527,
hsa-miR-532-3p, hsa-miR-541-3p, hsa-miR-542-3p, hsa-miR-543, hsa-miR-544b, hsa-miR-545-3p, hsa-miR-548a-5p, hsa-miR-548aa, hsa-miR-548ab, hsa-miR-548ac, hsa-miR-548ad-5p, hsa-miR-548ae-3p, hsa-miR-548ae-5p, hsa-miR-548ah-3p, hsa-miR-548ah-5p, hsa-miR-548aj-3p, hsa-miR-548ak, hsa-miR-548am-3p, hsa-miR-548am-5p, hsa-miR-548an, hsa-miR-548ap-3p, hsa-miR-548ap-5p, hsa-miR-548aq-3p, hsa-miR-548aq-5p, hsa-miR-548ar-5p,
hsa-miR-548as-3p, hsa-miR-548as-5p, hsa-miR-548at-3p, hsa-miR-548au-5p, hsa-miR-548av-3p, hsa-miR-548av-5p, hsa-miR-548aw, hsa-miR-548ay-3p, hsa-miR-548ay-5p, hsa-miR-548b-3p, hsa-miR-548b-5p, hsa-miR-548bb-3p, hsa-miR-548bb-5p, hsa-miR-548c-5p, hsa-miR-548d-3p, hsa-miR-548d-5p, hsa-miR-548e-5p, hsa-miR-548h-3p, hsa-miR-548h-5p, hsa-miR-548i, hsa-miR-548j-3p, hsa-miR-548j-5p, hsa-miR-548k, hsa-miR-548l, hsa-miR-548o-5p,
hsa-miR-548t-3p, hsa-miR-548u, hsa-miR-548v, hsa-miR-548w, hsa-miR-548x-3p, hsa-miR-548y, hsa-miR-548z, hsa-miR-550a-3p, hsa-miR-552-3p, hsa-miR-552-5p, hsa-miR-5571-5p, hsa-miR-5572, hsa-miR-558, hsa-miR-5580-3p, hsa-miR-5581-5p, hsa-miR-5582-3p, hsa-miR-5582-5p, hsa-miR-5585-3p, hsa-miR-5587-3p, hsa-miR-5587-5p, hsa-miR-5588-3p, hsa-miR-5588-5p, hsa-miR-5589-3p, hsa-miR-5589-5p, hsa-miR-559,
hsa-miR-5590-3p, hsa-miR-5591-3p, hsa-miR-5591-5p, hsa-miR-564, hsa-miR-567, hsa-miR-568, hsa-miR-5682, hsa-miR-5683, hsa-miR-5685, hsa-miR-5688, hsa-miR-569, hsa-miR-5690, hsa-miR-5692a, hsa-miR-5692b, hsa-miR-5692c, hsa-miR-5693, hsa-miR-5694, hsa-miR-5696, hsa-miR-5698, hsa-miR-5699-5p, hsa-miR-570-3p, hsa-miR-5700, hsa-miR-5701, hsa-miR-5703, hsa-miR-573,
hsa-miR-574-3p, hsa-miR-574-5p, hsa-miR-575, hsa-miR-576-5p, hsa-miR-578, hsa-miR-5787, hsa-miR-579-3p, hsa-miR-582-5p, hsa-miR-583, hsa-miR-584-5p, hsa-miR-585-3p, hsa-miR-585-5p, hsa-miR-586, hsa-miR-589-5p, hsa-miR-590-3p, hsa-miR-595, hsa-miR-598-5p, hsa-miR-603, hsa-miR-6072, hsa-miR-6074, hsa-miR-6077, hsa-miR-608, hsa-miR-6081, hsa-miR-6085, hsa-miR-6086,
hsa-miR-6088, hsa-miR-6090, hsa-miR-612, hsa-miR-6124, hsa-miR-613, hsa-miR-6134, hsa-miR-615-3p, hsa-miR-619-5p, hsa-miR-622, hsa-miR-623, hsa-miR-624-3p, hsa-miR-624-5p, hsa-miR-625-3p, hsa-miR-627-3p, hsa-miR-629-3p, hsa-miR-632, hsa-miR-637, hsa-miR-642a-3p, hsa-miR-642a-5p, hsa-miR-642b-3p, hsa-miR-642b-5p, hsa-miR-643, hsa-miR-646, hsa-miR-647, hsa-miR-6499-3p,
hsa-miR-650, hsa-miR-6501-5p, hsa-miR-6503-3p, hsa-miR-6504-3p, hsa-miR-6506-5p, hsa-miR-6507-5p, hsa-miR-6509-3p, hsa-miR-651-3p, hsa-miR-651-5p, hsa-miR-6512-3p, hsa-miR-6513-3p, hsa-miR-6514-3p, hsa-miR-6516-3p, hsa-miR-652-3p, hsa-miR-654-3p, hsa-miR-654-5p, hsa-miR-655-3p, hsa-miR-655-5p, hsa-miR-656-3p, hsa-miR-658, hsa-miR-659-3p, hsa-miR-660-3p, hsa-miR-663a, hsa-miR-664b-3p, hsa-miR-665,
hsa-miR-668-3p, hsa-miR-670-3p, hsa-miR-670-5p, hsa-miR-671-5p, hsa-miR-6716-5p, hsa-miR-6717-5p, hsa-miR-6720-5p, hsa-miR-6721-5p, hsa-miR-6722-3p, hsa-miR-6726-3p, hsa-miR-6726-5p, hsa-miR-6727-3p, hsa-miR-6728-3p, hsa-miR-6732-3p, hsa-miR-6734-3p, hsa-miR-6736-3p, hsa-miR-6737-5p, hsa-miR-6741-3p, hsa-miR-6742-3p, hsa-miR-6743-5p, hsa-miR-6744-5p, hsa-miR-6745, hsa-miR-6746-5p, hsa-miR-6747-3p, hsa-miR-6747-5p,
hsa-miR-6748-5p, hsa-miR-6751-3p, hsa-miR-6756-3p, hsa-miR-6756-5p, hsa-miR-6757-3p, hsa-miR-6758-3p, hsa-miR-6758-5p, hsa-miR-6759-3p, hsa-miR-6759-5p, hsa-miR-6760-3p, hsa-miR-6762-3p, hsa-miR-6763-3p, hsa-miR-6763-5p, hsa-miR-6764-3p, hsa-miR-6765-3p, hsa-miR-6766-5p, hsa-miR-6768-3p, hsa-miR-6769a-3p, hsa-miR-6769a-5p, hsa-miR-6769b-3p, hsa-miR-6769b-5p, hsa-miR-6770-3p, hsa-miR-6771-5p, hsa-miR-6773-3p, hsa-miR-6777-3p,
hsa-miR-6777-5p, hsa-miR-6778-3p, hsa-miR-6778-5p, hsa-miR-6780a-3p, hsa-miR-6780b-5p, hsa-miR-6781-3p, hsa-miR-6782-3p, hsa-miR-6782-5p, hsa-miR-6783-3p, hsa-miR-6783-5p, hsa-miR-6785-5p, hsa-miR-6786-3p, hsa-miR-6786-5p, hsa-miR-6787-3p, hsa-miR-6789-3p, hsa-miR-6789-5p, hsa-miR-6791-3p, hsa-miR-6791-5p, hsa-miR-6792-3p, hsa-miR-6793-5p, hsa-miR-6795-5p, hsa-miR-6797-5p, hsa-miR-6798-5p, hsa-miR-6802-5p, hsa-miR-6807-3p,
hsa-miR-6807-5p, hsa-miR-6808-3p, hsa-miR-6808-5p, hsa-miR-6809-3p, hsa-miR-6810-5p, hsa-miR-6811-3p, hsa-miR-6812-5p, hsa-miR-6813-5p, hsa-miR-6814-5p, hsa-miR-6815-5p, hsa-miR-6817-3p, hsa-miR-6818-5p, hsa-miR-6819-5p, hsa-miR-6820-3p, hsa-miR-6820-5p, hsa-miR-6821-5p, hsa-miR-6824-3p, hsa-miR-6825-5p, hsa-miR-6827-5p, hsa-miR-6828-5p, hsa-miR-6829-3p, hsa-miR-6829-5p, hsa-miR-6830-5p, hsa-miR-6831-3p, hsa-miR-6831-5p,
hsa-miR-6832-3p, hsa-miR-6832-5p, hsa-miR-6833-5p, hsa-miR-6836-3p, hsa-miR-6838-5p, hsa-miR-6842-3p, hsa-miR-6845-3p, hsa-miR-6846-3p, hsa-miR-6847-3p, hsa-miR-6849-3p, hsa-miR-6851-3p, hsa-miR-6852-5p, hsa-miR-6853-5p, hsa-miR-6855-5p, hsa-miR-6856-5p, hsa-miR-6857-5p, hsa-miR-6858-3p, hsa-miR-6858-5p, hsa-miR-6859-3p, hsa-miR-6859-5p, hsa-miR-6860, hsa-miR-6862-5p, hsa-miR-6864-3p, hsa-miR-6865-5p, hsa-miR-6866-3p,
hsa-miR-6866-5p, hsa-miR-6867-3p, hsa-miR-6867-5p, hsa-miR-6868-3p, hsa-miR-6868-5p, hsa-miR-6869-5p, hsa-miR-6870-3p, hsa-miR-6871-3p, hsa-miR-6873-3p, hsa-miR-6873-5p, hsa-miR-6875-3p, hsa-miR-6875-5p, hsa-miR-6876-5p, hsa-miR-6880-5p, hsa-miR-6881-3p, hsa-miR-6883-3p, hsa-miR-6883-5p, hsa-miR-6884-5p, hsa-miR-6885-3p, hsa-miR-6887-5p, hsa-miR-6888-5p, hsa-miR-6890-5p, hsa-miR-6891-3p, hsa-miR-6892-3p, hsa-miR-6893-3p,
hsa-miR-6893-5p, hsa-miR-6894-5p, hsa-miR-7-1-3p, hsa-miR-7-2-3p, hsa-miR-7-5p, hsa-miR-708-3p, hsa-miR-708-5p, hsa-miR-7106-3p, hsa-miR-7107-5p, hsa-miR-7109-3p, hsa-miR-7110-3p, hsa-miR-7111-3p, hsa-miR-7113-3p, hsa-miR-7114-5p, hsa-miR-7150, hsa-miR-7154-3p, hsa-miR-7155-5p, hsa-miR-7157-5p, hsa-miR-7159-3p, hsa-miR-7160-5p, hsa-miR-7161-5p, hsa-miR-7162-3p, hsa-miR-718, hsa-miR-744-3p, hsa-miR-744-5p,
hsa-miR-762, hsa-miR-764, hsa-miR-765, hsa-miR-766-3p, hsa-miR-766-5p, hsa-miR-769-5p, hsa-miR-7845-5p, hsa-miR-7854-3p, hsa-miR-7856-5p, hsa-miR-7973, hsa-miR-7977, hsa-miR-8053, hsa-miR-8054, hsa-miR-8055, hsa-miR-8064, hsa-miR-8065, hsa-miR-8068, hsa-miR-8077, hsa-miR-8082, hsa-miR-8084, hsa-miR-8485, hsa-miR-873-3p, hsa-miR-873-5p, hsa-miR-875-3p, hsa-miR-877-3p,
hsa-miR-877-5p, hsa-miR-885-5p, hsa-miR-889-3p, hsa-miR-890, hsa-miR-891a-3p, hsa-miR-892b, hsa-miR-9-3p, hsa-miR-9-5p, hsa-miR-920, hsa-miR-922, hsa-miR-924, hsa-miR-92a-3p, hsa-miR-92b-3p, hsa-miR-92b-5p, hsa-miR-93-3p, hsa-miR-93-5p, hsa-miR-939-3p, hsa-miR-939-5p, hsa-miR-940, hsa-miR-942-3p, hsa-miR-944, hsa-miR-95-5p, hsa-miR-96-5p, hsa-miR-98-3p, hsa-miR-98-5p,
hsa-miR-99a-5p, hsa-miR-99b-5p
